Organism: Rattus norvegicus
Source: Gene Ontology annotations
Aspect: molecular function
Evidence codes: IBA biological aspect of ancestor; IEA electronic annotation; ISO sequence orthology; ISS sequence or structural similarity

Genes annotated directly (10):
- Micall1 (MICAL-like 1): enables, ISS; ISO
- Insc: enables, IBA
- Gas2l1 (growth arrest-specific 2 like 1): enables, IEA; ISO
- Ank1 (ankyrin 1): enables, IBA; IEA; ISO
- Cep57 (centrosomal protein 57): enables, IBA
- Sptbn4 (spectrin, beta, non-erythrocytic 4): enables, ISS; IEA; ISO
- Bicd1: enables, IEA; IBA; ISO
- Cep57l1 (centrosomal protein 57-like 1): enables, IBA
- Mark4 (microtubule affinity regulating kinase 4): enables, IEA; ISO
- Gas2l2 (growth arrest-specific 2 like 2): enables, ISS; ISO

Genes annotated directly: enables, IEA (6):
- Gas2 (growth arrest-specific 2)
- Bicd2
- Gas2l3 (growth arrest-specific 2 like 3)
- Dstl1 (dystonin like 1)
- Dst (dystonin)
- Baiap2

Genes annotated directly: enables, ISO (5):
Wipf1, Add2, Iffo1, Add1, Map1a

Further genes annotated to more specific terms (6):
Actr1a, Ank3, Dctn2, Hip1r, Jup, Palm

GO term: cytoskeletal adaptor activity
The binding activity of a protein that brings together a cytoskeletal protein (either a microtubule or actin filament, spindle pole body, or protein directly bound to them) and one or more other molecules, permitting them to function in a coordinated way.
Identifier: GO:0008093
Parent terms: is a protein-macromolecule adaptor activity
Child terms with annotated genes: cytoskeletal protein-membrane anchor activity (6)
